Complement cascade
Homo sapiens, Harmonizome dataset Reactome Pathways 2014

Any process involved in the activation of any of the steps of the complement cascade, which allows for the direct killing of microbes, the disposal of immune complexes, and the regulation of other immune processes; the initial steps of complement activation involve one of three pathways, the classical pathway, the alternative pathway, and the lectin pathway, all of which lead to the terminal complement pathway. (Gene Ontology, GO_0006956)

Link: http://www.reactome.org/PathwayBrowser/#/R-HSA-166658
Set type: pathway

Genes (72):
C1QA, C1QB, C1QC, C1R, C1S, C2, C3, C4A, C4B, C4BPA, C4BPB, C5, C6, C7, C8A, C8B, C8G, C9, CD46, CD55, CD59, CFB, CFD, CFH, CFHR3,
CFI, CR1, CRP, FCN1, FCN2, FCN3, GZMM, IGHG1, IGHG2, IGHG3, IGHG4, IGHV7-81, IGKC, IGKV1-5, IGKV4-1, IGLC1, IGLC2, IGLC3, IGLC6, IGLC7, IGLV1-36, IGLV1-40, IGLV1-44, IGLV10-54, IGLV11-55,
IGLV2-11, IGLV2-18, IGLV2-23, IGLV2-33, IGLV3-12, IGLV3-16, IGLV3-22, IGLV3-25, IGLV3-27, IGLV4-3, IGLV4-60, IGLV4-69, IGLV5-37, IGLV5-45, IGLV7-43, IGLV7-46, IGLV8-61, MASP1, MASP2, MBL2, PROS1, VTN
